Organism: Gallus gallus
Source: Gene Ontology annotations
Aspect: molecular function
Evidence codes: IBA biological aspect of ancestor; IEA electronic annotation

Genes annotated directly (4):
- UTS2RL1: enables, IBA
- LOC427799 (urotensin-2 receptor-like): enables, IEA
- LOC101747873 (urotensin-2 receptor-like): enables, IEA; IBA
- UTS2R: enables, IEA; IBA

GO term: urotensin II receptor activity
Combining with urotensin II to initiate a change in cell activity.
Identifier: GO:0001604
Parent terms: is a G protein-coupled peptide receptor activity
